Disease: Delpire-McNeill Syndrome
Species: Homo sapiens
Database: Rat Genome Database disease ontology annotations
Description: A neurodevelopmental disorder with highly variable manifestations. Patients present in infancy with global developmental delay, including motor, speech, and impaired intellectual development. (OMIM)
Identifier: DOID:9004923
Synonyms: DELMNES
Parent terms: is a syndrome; is a Neurodevelopmental Disorders
Evidence codes: IAGP association of genotype and phenotype

Genes annotated directly (1):
- SLC12A2 (solute carrier family 12 member 2): IAGP from ClinVar; IAGP from OMIM; IAGP from ClinVar PMID:25741868; 2 more
